# ZNF705A (zinc finger protein 705A)

Organism: Homo sapiens
Source: ChEA3 tissue library, osteoblast
Content: genes co-expressed with the factor in samples of this tissue

Co-expressed genes (300):
PALM, MFAP5, USP25, PAFAH1B1, ZIC4, PGAP1, FHL1, EIF4E3, TMEM168, NAP1L3, MTHFD1L, FSTL1, SGMS2, MYLK4, RWDD4, GHR, RIMKLB, CALHM5, SYBU, ANXA9, PARVA, HEATR5A, ABLIM1, DESI2, MBP,
INSYN1, SLC4A4, CCN2, RANBP9, ABHD13, RP11-266K4.1, NEK1, ZBED3, PAPSS1, FAM8A1, KIAA0232, SMIM14, CTD-2623N2.3, OR2C3, LPGAT1, BTLA, RAB3GAP1, SLC30A1, SESTD1, C22orf23, TMEM87A, ZMYND11, UBTD2, TGFBR1, NCOA7,
ZC3H12B, ZNF449, VPS36, MYO6, NEO1, ARHGEF37, ARL6IP5, LANCL1, KRAS, ANKRD6, CYP4X1, PLCL1, PLEKHG4, ALCAM, PCDHGA2, PIGK, TEAD1, PEAK1, KCNA1, AFAP1, CYYR1, MAN2A1, ZNF664, RP1-290F12.3, DPY19L4,
AHCYL2, LMBRD1, NAB1, PCDHB7, KRT16, RCAN2, SLC30A4, ST6GAL1, PSAT1, OR7E154P, PTPN21, RNF19A, ZNF10, LATS1, C21orf140, TMEM50B, ATL1, PCDHB14, PIK3C2B, FBN1, C1orf146, PREPL, TIMP2, WSCD2, SOS2,
ZHX1, ACOT12, PCDHB6, RAB14, COL14A1, GALNT1, ERCC6, JAM3, PCDHB13, SLC9A6, ZDHHC17, RAB30, ATP6AP2, ZFP28, ROCK2, KCND3, LATS2, NAALADL2, SESN3, TLL2, DPP8, PIEZO2, CR2, DAG1, RP1-272E8.1,
SGMS1, GRAMD2B, PRKD3, SLC38A1, FKTN, ARHGAP28, HGSNAT, BMI1, NAPEPLD, KAZN, PSD2, SEPTIN11, ECM2, ZMAT3, PCDHGB1, CDC50B, FBXL17, OLFML2A, NCKAP1, ALDH1L2, THEM5, BMPR2, SLC37A3, CALD1, CLCC1,
GSK3B, KLHL20, NOD1, DPY19L3, PPP3CB, ADSS2, ZNF334, FBXO11, OVGP1, SCML2P2, CAMK1D, COPZ2, AKT3, MMGT1, NPR3, SYPL1, RP11-132M7.2, LRRC4C, ZNF582, RCBTB2, IL1RAP, SEL1L, TCEA1, IPO8, PLXDC2,
PABIR1, FAM13B, FLRT3, COL8A2, SLC23A2, SIPA1L1, MYLIP, ZBED5, EMC2, SSPN, MAN1A2, IGF1, GNPDA2, RC3H2, SSUH2, GPR107, HIVEP1, AC016577.1, KLF3, HECTD2, MEDAG, DOK6, TMEM117, NKAIN2, ATP5PBP5,
FBXW2, ULK2, WASL, DIXDC1, YY2, SLC35A5, GNAQ, TMEM167B, CRISPLD1, SUCLA2, PCDHB12, PI16, CCDC39, RALGAPB, AMACR, FZD7, ZNF662, BAG2, CCPG1, WASF1, FNDC1, SERPINI1, VN1R83P, TRAM1, C6orf89,
OLFML1, CROT, MEGF9, FAM107B, RP11-96C23.11, MDGA1, RNF146, RNF13, VCAN, RIMS3, ANK2, CHRD, IL26, SLC12A1, ZNF45, FNBP1, BACE1, KCNA4, IGFBP5, RP11-214K3.5, FGF7, CNTNAP5, ZNF25, CTTNBP2NL, PJVK,
BST1, RASSF2, IGF1R, SLC38A2, KMT5B, ZNF154, PROSER2, CAMSAP2, RBP5, PHKB, RP11-611L7.2, SEC63, SCAF11, LAMP5, PRR5L, MROH8, FAM20B, ARHGAP21, EYA4, ARFIP1, TBCEL, FEZ1, SERAC1, ATP11B, BMS1P3,
GRIK1, ELMOD2, PDIK1L, PLCE1, CPNE3, RBMS1, TRPA1, RIMS1, GMDS, AKTIP, APP, DRD1, AUTS2, MFAP3, KBTBD7, CPE, CMKLR1, UBXN4, PLEKHA1, EDIL3, FSHR, RP11-266L9.6, GLIS2, FPGT, HCFC2
